microRNA set: CAPZA1
Species: Homo sapiens
Database: miEAA, NPInter mature

microRNAs (164):
hsa-miR-520b-3p, hsa-miR-16-1-3p, hsa-miR-1277-3p, hsa-miR-548w, hsa-miR-181c-3p, hsa-miR-33b-3p, hsa-miR-3074-3p, hsa-miR-548d-3p, hsa-miR-142-3p, hsa-miR-548j-5p, hsa-miR-520a-3p, hsa-miR-376b-3p, hsa-miR-4274, hsa-miR-651-5p, hsa-miR-579-3p, hsa-miR-205-3p, hsa-miR-26a-2-3p, hsa-miR-212-3p, hsa-miR-500b-5p, hsa-miR-7-1-3p, hsa-miR-124-3p, hsa-miR-203a-3p, hsa-miR-664a-3p, hsa-miR-1224-3p, hsa-miR-20a-3p,
hsa-miR-620, hsa-miR-29a-3p, hsa-miR-4465, hsa-miR-573, hsa-miR-374c-5p, hsa-miR-590-3p, hsa-miR-424-5p, hsa-miR-653-5p, hsa-miR-578, hsa-miR-548c-3p, hsa-miR-488-3p, hsa-miR-18b-3p, hsa-miR-495-3p, hsa-miR-30c-1-3p, hsa-miR-514b-3p, hsa-miR-486-3p, hsa-miR-381-3p, hsa-miR-493-5p, hsa-miR-331-3p, hsa-miR-2278, hsa-miR-548p, hsa-miR-668-3p, hsa-miR-601, hsa-miR-802, hsa-miR-3137,
hsa-miR-144-3p, hsa-miR-671-3p, hsa-miR-520f-3p, hsa-miR-520d-3p, hsa-miR-181d-5p, hsa-miR-624-3p, hsa-miR-300, hsa-miR-3065-3p, hsa-miR-511-5p, hsa-miR-3158-3p, hsa-miR-4272, hsa-miR-586, hsa-miR-7-2-3p, hsa-miR-372-3p, hsa-miR-30e-3p, hsa-miR-34c-3p, hsa-miR-369-3p, hsa-miR-513b-5p, hsa-miR-125a-3p, hsa-miR-655-3p, hsa-miR-302b-3p, hsa-miR-1297, hsa-miR-373-3p, hsa-miR-3138, hsa-miR-362-3p,
hsa-miR-222-3p, hsa-miR-196b-3p, hsa-miR-103b, hsa-miR-1283, hsa-miR-33a-3p, hsa-miR-302d-3p, hsa-miR-559, hsa-miR-1197, hsa-miR-514a-3p, hsa-miR-4262, hsa-miR-544a, hsa-miR-548x-3p, hsa-miR-520e-3p, hsa-miR-875-3p, hsa-miR-194-5p, hsa-miR-1270, hsa-miR-1183, hsa-miR-561-3p, hsa-miR-30d-3p, hsa-miR-3179, hsa-miR-506-3p, hsa-miR-125b-5p, hsa-miR-4303, hsa-miR-548h-5p, hsa-miR-3145-3p,
hsa-miR-545-3p, hsa-miR-191-3p, hsa-miR-548a-3p, hsa-miR-132-3p, hsa-miR-489-3p, hsa-miR-922, hsa-miR-1305, hsa-miR-296-3p, hsa-miR-195-3p, hsa-miR-302c-3p, hsa-miR-21-3p, hsa-miR-1252-5p, hsa-miR-548l, hsa-miR-1282, hsa-miR-181a-3p, hsa-miR-548b-3p, hsa-miR-936, hsa-miR-4319, hsa-miR-661, hsa-miR-424-3p, hsa-miR-302a-3p, hsa-miR-376a-3p, hsa-miR-15b-5p, hsa-miR-516b-3p, hsa-miR-125b-2-3p,
hsa-miR-6835-3p, hsa-miR-498-5p, hsa-miR-3165, hsa-miR-619-3p, hsa-miR-219a-5p, hsa-miR-181b-5p, hsa-miR-421, hsa-miR-502-3p, hsa-miR-548i, hsa-miR-520c-3p, hsa-miR-212-5p, hsa-miR-196a-3p, hsa-miR-500a-3p, hsa-miR-503-3p, hsa-miR-3133, hsa-miR-452-3p, hsa-miR-30b-3p, hsa-miR-302e, hsa-miR-155-3p, hsa-miR-101-3p, hsa-miR-1229-3p, hsa-miR-548f-3p, hsa-miR-587, hsa-miR-497-3p, hsa-miR-4782-5p,
hsa-miR-145-3p, hsa-miR-186-3p, hsa-miR-26b-3p, hsa-miR-183-3p, hsa-miR-628-3p, hsa-miR-548a-5p, hsa-miR-221-3p, hsa-miR-524-3p, hsa-miR-3171, hsa-miR-154-3p, hsa-miR-636, hsa-miR-589-3p, hsa-miR-548e-3p, hsa-miR-30a-3p
